Organism: Homo sapiens
Source: miEAA, miRTarBase mature

microRNAs (34):
hsa-miR-502-5p, hsa-miR-130b-5p, hsa-miR-515-5p, hsa-miR-4768-5p, hsa-miR-92a-3p, hsa-miR-3124-3p, hsa-miR-519d-5p, hsa-miR-211-5p, hsa-miR-5695, hsa-miR-6833-3p, hsa-miR-181a-5p, hsa-miR-181d-5p, hsa-miR-4262, hsa-miR-181b-5p, hsa-miR-9-5p, hsa-miR-423-3p, hsa-miR-4753-3p, hsa-miR-6845-3p, hsa-miR-4635, hsa-miR-204-5p, hsa-miR-342-3p, hsa-miR-6832-3p, hsa-miR-181c-5p, hsa-miR-452-3p, hsa-miR-6873-3p,
hsa-miR-19b-3p, hsa-miR-19a-3p, hsa-miR-192-5p, hsa-miR-4287, hsa-miR-3978, hsa-miR-519e-5p, hsa-miR-4685-3p, hsa-miR-17-5p, hsa-miR-5093

microRNA set: ATXN7
